Organism: Homo sapiens
Source: TFLink, small- and large-scale evidence

Targets (1854):
AAAS AAMP ABAT ABCA12 ABCB1 ABCB10 ABCB8 ABCB9 ABCD4 ABCF1 ABHD16A ABLIM2 ABT1 ACACB ACAD10 ACBD3 ACBD4 ACBD6 ACIN1 ACOT8 ACSF3 ACTB ACTN1 ACTR1A ACTR6
ACVR1 ADAMTS1 ADAMTS5 ADAP2 ADAT2 ADAT3 ADD1 ADGRE5 ADNP ADPGK ADPRS ADSL AFF4 AFG2A AGA AGFG1 AGPAT1 AGPAT4 AGTR1 AHSA1 AIDA AIFM1 AIRIM AJUBA AK2
AKAP1 AKAP11 AKAP3 ALDH1A2 ALG10 ALG11 ALG2 ALK ALKBH1 ALKBH7 ALOXE3 ALYREF AMBRA1 ANAPC11 ANAPC13 ANGEL1 ANGEL2 ANGPT2 ANKHD1 ANKHD1-EIF4EBP3 ANKIB1 ANKMY1 ANKRD11 ANKRD13A ANKRD24
ANKRD28 ANKRD40 ANKRD54 ANLN ANO6 ANXA11 ANXA2 AOPEP AP2S1 AP3M2 AP3S1 AP4E1 APBA1 APH1A APMAP APOLD1 ARAP1 ARB2A AREL1 ARHGAP1 ARHGAP24 ARHGAP26 ARHGEF12 ARHGEF3 ARID1A
ARID1B ARID2 ARL6IP5 ARMC10 ARMC6 ARMH3 ARNT ARV1 ASB3 ASB5 ASB7 ASB8 ASDURF ASF1B ASNSD1 ASPH ASPHD1 ASPM ASPSCR1 ATAD5 ATCAY ATF3 ATF4 ATF6 ATF7IP
ATF7IP2 ATG12 ATG2A ATL2 ATP11B ATP1B3 ATP2B4 ATP5MC2 ATP5MF ATP5MF-PTCD1 ATP5PF ATP6V0E2 ATP6V1E1 ATP6V1G2 ATP6V1G2-DDX39B ATP7B ATPSCKMT ATR AUTS2 AVPR1B B4GALT5 B4GAT1 BABAM1 BACH2 BAHCC1
BAIAP2 BANF1 BANP BAX BAZ2A BBX BCAR1 BCAS2 BCAS3 BCDIN3D BCHE BCL11B BCL2L13 BCL7A BCL9L BCLAF3 BCR BCS1L BICDL2 BID BLOC1S5 BLOC1S6 BOD1 BPNT1 BRAT1
BRCA1 BRD2 BRMS1 BTBD7 BTN3A1 BTN3A3 BUB1B C11orf65 C12orf43 C12orf76 C14orf119 C14orf93 C15orf62 C19orf44 C19orf81 C1D C1orf105 C1orf185 C1QTNF1 C22orf39 C2CD3 C3orf38 C5orf63 C6 C6orf62
CA12 CABYR CACHD1 CACNA1D CACNA2D1 CACNB4 CACYBP CALCOCO1 CALD1 CALM1 CALM2 CALM3 CALR3 CAND1 CAPN10 CAPRIN2 CAPS2 CAPZA1 CASC3 CASZ1 CATSPERD CBLB CBLL1 CCDC142 CCDC146
CCDC163 CCDC33 CCDC59 CCDC62 CCDC68 CCDC89 CCDC9 CCDC9B CCKAR CCNB1 CCNB2 CCND3 CCNG1 CCNY CCNYL1 CCP110 CCT5 CCT6B CD63 CDC23 CDC25C CDC40 CDC42BPA CDC6 CDCA3
CDH17 CDH19 CDIPT CDK12 CDK17 CDK19 CDK5RAP1 CDK5RAP2 CDK6 CDKAL1 CDKN2A CELF3 CENPA CENPF CENPQ CENPU CEP120 CEP128 CEP164 CEP20 CEP250 CEP41 CEP43 CEP63 CEP89
CEP95 CFAP119 CFAP20 CFAP251 CFAP276 CFAP69 CFAP96 CFDP1 CGGBP1 CGRRF1 CHAC1 CHCHD3 CHD1 CHD2 CHD3 CHD4 CHD6 CHD7 CHD8 CHD9 CHKB CHKB-CPT1B CHMP3 CHPT1 CHRM5
CHRNB4 CHSY1 CIAO2A CIART CIC CIDEB CILP CKS1B CLASP1 CLASP2 CLCN3 CLDN15 CLEC16A CLN3 CLPB CLPP CLSTN3 CMKLR2 CMSS1 CMTM2 CMTR1 CNIH4 CNOT1 CNOT10 CNOT3
CNPY2 CNST CNTN2 CNTN6 CNTRL CNTROB COA6 COBLL1 COG3 COG7 COG8 COL5A2 COMMD10 COMMD4 COPE COPS4 COPS7A COPS7B COPS8 COPZ1 COQ10B COQ4 COQ5 CORO1C COTL1
COX16 COX20 COX4I1 COX5A COX6A1 COX7C COX8A CPLANE1 CPNE4 CPS1 CPSF6 CPT1C CRABP1 CRAMP1 CREB3L4 CREBL2 CRTAM CRTC1 CRTC2 CSDE1 CSNK1G1 CTDP1 CTDSPL2 CTNNA1 CTNNB1
CTSC CTU1 CUEDC2 CUL2 CWC15 CWC22 CWC27 CYB561 CYP4V2 CYP51A1 CYSLTR2 CYSRT1 CYTH1 CYTH3 DAAM1 DACH1 DAD1 DBH DCAF11 DCAF15 DCAF8 DCBLD2 DCDC2 DCLRE1A DCN
DCPH1 DCTN4 DCTN5 DDA1 DDX10 DDX11 DDX18 DDX20 DDX41 DDX46 DDX47 DDX49 DDX5 DDX50 DEFB130A DENND4A DEPP1 DESI2 DET1 DGKA DGKB DHFR DHPS DHRS2 DHX16
DHX38 DHX9 DIABLO DIAPH1 DIAPH3 DIPK1A DIS3L2 DKC1 DLC1 DLG1 DLG2 DLGAP5 DLX6 DMAC2L DNAH7 DNAJB2 DNAJC18 DNAJC25 DNAJC25-GNG10 DNAL4 DNM1L DNM3 DNMT1 DOC2A DOCK4
DPH2 DPH7 DPP6 DPP9 DPYS DPYSL2 DRC8 DRGX DSTYK DTL DTWD1 DUSP3 DUSP6 DYNC2I1 DYRK1A E4F1 EAPP ECH1 ECSIT EDNRA EFCAB11 EFCAB6 EFNA5 EFTUD2 EGFR
EGLN2 EHD4 EHMT1 EHMT2 EID2B EIF1AD EIF2A EIF2B2 EIF2B4 EIF2S1 EIF3D EIF3F EIF3L EIF4A2 EIF4A3 EIPR1 ELAPOR1 ELAVL4 ELL ELL2 ELMO1 ELMOD3 ELP3 EMC8 EME1
EML2 EOGT EPDR1 EPN3 EPOR EPRS1 ERBB2 ERC1 ERCC6L2 ERGIC2 ERH ERMAP ERO1A ESRRB ESRRG ESS2 ESYT3 ETFBKMT ETV1 ETV5 ETV6 EVI5L EWSR1 EXO1 EXOC4
EXOSC2 EYA1 EYS FAAP24 FAHD1 FAM117A FAM120AOS FAM135A FAM161A FAM163B FAM174B FAM185A FAM204A FAM220A FAM222B FAM227B FAM228B FAM53C FANCM FAR2 FASTK FASTKD4 FAXDC2 FBXL13 FBXO22
FBXO31 FBXO34 FBXO46 FBXO9 FBXW9 FCF1 FCHO1 FCHSD2 FDPS FDXR FEM1B FERRY3 FEZ2 FFAR3 FGD6 FGF19 FHL1 FICD FIP1L1 FKBP10 FKBP3 FLCN FLYWCH2 FMNL3 FNDC3A
FOXO3 FREM1 FRMD5 FRMD6 FSTL4 FTCDNL1 FTL FUT8 FUZ FYN FZD2 G3BP1 GABPA GABRA1 GABRG3 GADD45G GALC GALK2 GALM GALNT13 GALNT14 GAN GANAB GAP43 GAPDH
GAR1 GARS1 GATAD2B GBA1 GBF1 GCLC GDF5 GFM1 GFRA3 GGCT GGH GIN1 GINS4 GLB1L GLCCI1 GLIPR1L1 GLRX3 GLRX5 GLS GNAI3 GNAS GNG2 GNPTAB GNRH1 GOLGA2
GOLGB1 GOLM1 GOLT1B GON4L GOPC GPAM GPATCH2 GPBP1 GPBP1L1 GPHN GPR108 GPR137C GPR85 GPRC5A GPSM2 GRAMD1B GRN GRPEL1 GRWD1 GSE1 GSX2 GTF2E1 GTF2H4 GTPBP2 GTPBP3
GTSE1 GUCD1 GULP1 H2AC11 H2AC12 H2AC25 H2AC7 H2AX H2BC12 H2BC13 H2BC4 H3-3A H3C1 H3C15 H4C1 HAGH HAND2 HAPSTR1 HARS1 HARS2 HBP1 HDAC8 HDAC9 HERPUD2 HES1
HEXIM2 HIBADH HIBCH HIKESHI HINT3 HIPK1 HIRA HMGB1 HMGB2 HMGCR HMGN3 HMGXB4 HMX1 HNRNPH3 HNRNPUL1 HOMEZ HOXA13 HOXA3 HOXA6 HOXB8 HOXC4 HOXD3 HP1BP3 HPGD HSPA6
HSPB1 HSPD1 HSPE1 HSPE1-MOB4 HTR1A HYCC1 IBTK ICAM2 ICE1 ID1 ID2 ID4 IFFO1 IFIT2 IFT122 IFT20 IFT27 IFT38 IFT80 IFTAP IGF2BP3 IGFBP5 IL23A IL34 ILF2
IMP3 IMP4 ING3 ING5 INO80D INTS4 INTS5 INTS7 IPO11 IPO4 IPO8 IQCH ISG20L2 ITFG1 ITGB8 ITSN1 JKAMP JMJD1C JPT2 KANSL1L KANSL2 KAT7 KATNB1 KBTBD8 KCNAB2
KCNH2 KCNT2 KCTD3 KCTD5 KDM2B KDM4B KDM4D KDM5A KDM5B KHDC4 KHSRP KIAA0319 KIAA0513 KIAA1671 KIF18B KIF21A KIFBP KLC4 KLF13 KLF5 KLHDC10 KLHL20 KLHL25 KLHL28 KLK10
KMT2B KNL1 KNSTRN KRABD3 KRIT1 KRR1 KRT13 KRT36 LAMA3 LAMTOR1 LAMTOR2 LANCL1 LARP4 LARS1 LBH LCMT1 LCN6 LDB3 LDLRAD3 LEMD2 LEMD3 LETM2 LETMD1 LGALS3BP LGALS8
LIMA1 LIN37 LINGO2 LINS1 LITAF LIX1L LMBR1 LMBR1L LMBRD2 LMO1 LNPEP LNX1 LOC400499 LOC730098 LONP1 LOXHD1 LPIN1 LPIN2 LRBA LRGUK LRIF1 LRP12 LRPPRC LRRC17 LRRC27
LRRC28 LRRC49 LRRC4C LRRTM2 LRRTM3 LRTOMT LTB4R2 LYPD5 LYRM7 LYSMD1 MACROD1 MACROD2 MAD2L1BP MADD MAGI1 MAIP1 MALSU1 MAMDC2 MAN1C1 MAP1A MAP1LC3B MAP2 MAP2K5 MAP3K3 MAPK8
MAPKAPK2 MAPKAPK5 MARCHF3 MARCOL MARF1 MARS1 MAST4 MATR3 MAX MBD4 MBD5 MBNL1 MBNL2 MBNL3 MC4R MCL1 MCM3 MCM3AP MCOLN1 MDC1 MDH1 MDM4 MDS2 MECOM MED1
MED13L MED19 MED28 MED29 MED30 MEF2D MEIS2 METAP2 METTL13 METTL25 METTL3 METTL8 MFSD12 MFSD6 MFSD8 MGAT4C MGLL MGRN1 MIA3 MICAL3 MICB MIEF2 MIS18BP1 MKKS MLC1
MLH3 MLLT1 MLLT6 MMACHC MMUT MN1 MNT MOB4 MORC3 MORF4L1 MPDZ MPI MPP4 MROH8 MRPL11 MRPL18 MRPL2 MRPL27 MRPL28 MRPL3 MRPL44 MRPL47 MRPL52 MRPL55 MRPS14
MRPS21 MRPS23 MRPS33 MRTFA MSANTD4 MSI1 MSI2 MSTO1 MTA3 MTERF1 MTERF4 MTFR2 MTO1 MTR MTRF1L MTUS1 MVB12A MVD MXI1 MXRA7 MYCBP2 MYG1 MYH3 MYL6 MYLK3
MYO19 MYO1B MYT1 MYT1L N4BP2L2 NAA16 NAA25 NAA38 NACC1 NBEA NBEAL1 NBR1 NCAM1 NCAM2 NCAPG2 NCBP1 NCOA7 NCOR2 NDRG4 NDUFA12 NDUFA13 NDUFA5 NDUFA9 NDUFAF1 NDUFAF4
NDUFB5 NDUFS8 NECAP1 NEMP1 NFATC2IP NFATC4 NFE2L1 NFKBIB NFKBIL1 NFYA NFYB NFYC NGDN NHLRC2 NHLRC3 NIN NIP7 NKX6-1 NOC3L NOP10 NOP53 NPAS1 NPHP1 NPHP3 NPHP4
NPLOC4 NPTN NR2F1 NR2F2 NRIP2 NRP2 NRSN1 NSMCE1 NSMCE3 NSUN3 NT5DC2 NTNG1 NUDCD3 NUDT21 NUDT4 NUDT4B NUF2 NUMA1 NUMB NUP205 NUP35 NUP42 NUP43 NUP58 NUP93
NUSAP1 NUTM1 OAF OARD1 OAT OGA OGFOD1 OGFOD2 OIP5 OLA1 OLFM3 ORC4 OSTM1 OTUB2 OTUD6B OXCT1 OXR1 OXSR1 P2RX6 P3H4 P4HB PABPC1 PABPN1 PACRGL PACS1
PACSIN2 PAF1 PAFAH1B2 PAG1 PAK4 PAK6 PALB2 PALLD PAN2 PANK1 PARG PATL1 PBX3 PCDH15 PCDHAC2 PCDHB16 PCM1 PCNX4 PDCD1 PDCD10 PDCL PDE12 PDE4B PDE6D PDIA4
PDK2 PDSS2 PDZRN3 PEF1 PET100 PEX1 PEX12 PEX3 PEX39 PFDN4 PFDN5 PFDN6 PGAP3 PGAP4 PGF PHACTR3 PHB1 PHF12 PHF14 PHKG2 PHLDA1 PHPT1 PHTF2 PI4KA PIGB
PIGBOS1 PIGM PIGP PIGT PIH1D1 PIK3R1 PIK3R2 PIP4P1 PIPOX PITPNM2 PJVK PKD1L2 PKMYT1 PKN2 PLA2G4C PLA2G6 PLCB1 PLD1 PLEKHA6 PLEKHH1 PLOD3 PLXNB2 PMEL PMVK PNISR
PNKD PNKP PNPLA6 POC1B POC5 POLE POLG POLQ POLR1A POLR1H POLR2B POLR2J3 POLR2M POLR3C POLR3E POP5 POU2F1 PPFIA3 PPIL4 PPIP5K2 PPP1CC PPP1R12C PPP1R15A PPP1R37 PPP1R3D
PPP2R1B PPP2R3B PPP2R5B PPP2R5C PPP3CA PREB PRH1 PRKAB2 PRKACB PRKAG2 PRKCE PRKCH PRKRIP1 PRMT1 PRMT5 PROSER1 PRPF31 PRPF4 PRPF6 PRPH PRR11 PRR13 PRR4 PRR5 PRRC2A
PRRT2 PSMA1 PSMA6 PSMB4 PSMC1 PSMD1 PSMD3 PSMD8 PSMG4 PTBP1 PTCD1 PTCD3 PTCH1 PTMA PTPA PTPRE PTRH1 PWP1 PWWP2A PXMP2 PXMP4 PXN PYM1 QARS1 QDPR
QRSL1 QTRT2 R3HDM1 RAB11A RAB11B RAB13 RAB27A RAB2A RAB30 RAB39A RAB3C RAB3GAP2 RAB5B RABEPK RABGAP1L RABL3 RACK1 RAD51AP1 RAD51B RAD52 RAD9B RAI14 RALGAPA2 RANBP1 RANBP3
RAPGEF2 RAPGEF6 RARA RARB RASAL2 RBBP5 RBFOX2 RBL2 RBM17 RBM19 RBM25 RBM28 RBM39 RBM4 RBM48 RBM8A RBMS2 RBP3 RCOR1 RDH11 RECQL RELCH REPIN1 RERE RERG
RETREG3 RETSAT REV1 RFT1 RFWD3 RFX1 RGS12 RGS4 RGS5 RHBDD3 RHOB RHOBTB3 RIC8B RIIAD1 RIMS2 RMDN2 RMND1 RMP64 RNASEH2A RND3 RNF111 RNF144A RNF150 RNF170 RNF19A
RNF20 RNF215 RNF216 RNF4 RNF40 RNF5 RNF6 RNF8 RNPS1 RO60 ROBO1 ROPN1 RP1L1 RPA3 RPL24 RPL26 RPL27 RPL3 RPL37 RPL38 RPLP0 RPN2 RPS13 RPS14 RPS18
RPS19 RPS2 RPS24 RPS26 RPS6KB1 RPS7 RSAD1 RSBN1L RSPH1 RSPH14 RSPH4A RSRC1 RTBDN RTCB RTN4IP1 RTRAF RUFY3 S100A11 S1PR1 SAFB SAFB2 SALL4 SAMD10 SAMD13 SAMD8
SAR1B SART1 SATB2 SCAMP4 SCLY SCML4 SCN1A SCN8A SCN9A SCNM1 SCYL3 SDC2 SDHD SDK2 SDR39U1 SEC14L1 SEC22B SEC61B SECISBP2L SEL1L SELENOW SEMA3A SEMA3C SEMA5B SEMA6A
SEMA6D SENP7 SEPTIN7 SERP1 SERPINI1 SEZ6L SEZ6L2 SF1 SF3A3 SF3B4 SF3B5 SF3B6 SH2B1 SH2D3C SHANK2 SHC1 SHF SHLD1 SHPRH SIL1 SIN3A SIPA1L1 SIRAL2 SIRT2 SIRT4
SIRT6 SIX3 SIX4 SKA2 SKIC8 SKIDA1 SKP2 SLC12A8 SLC15A4 SLC17A2 SLC17A8 SLC25A16 SLC25A22 SLC25A23 SLC25A25 SLC26A7 SLC29A1 SLC30A10 SLC31A2 SLC33A1 SLC35B4 SLC35F2 SLC36A4 SLC38A9 SLC39A1
SLC39A10 SLC39A9 SLC44A3 SLC6A15 SLC7A7 SLC8A1 SLC9D1 SLCO3A1 SLF1 SLIRP SLIT1 SLIT3 SLITRK1 SLITRK6 SLK SLX4IP SMAD1 SMAD6 SMARCC2 SMARCD2 SMC4 SMC6 SMG5 SMNDC1 SND1
SNRPB SNRPD3 SNRPE SNX1 SNX17 SNX27 SOD2 SOS2 SP2 SPAG9 SPART SPAST SPATA17 SPATS2L SPC24 SPG11 SPG7 SPINK5 SPIRE1 SPNS1 SPRY2 SPRY4 SPTAN1 SPTBN4 SREK1IP1
SRFBP1 SRGAP2 SRP19 SRP9 SRPK2 SRSF1 SRSF7 SSBP2 SSBP3 SSH1 SSR3 ST3GAL6 ST7 ST7L STAMBP STARD10 STAT1 STAT2 STEAP1B STIL STK16 STON2 STPG1 STRA6 STRADA
STRADB STT3A STUM STX16-NPEPL1 SUCNR1 SUDS3 SUGT1 SULT1C4 SULT2B1 SUN2 SUPT5H SUSD1 SVIL SVOPL SWI5 SYF2 SYMPK SYNJ2BP SYNJ2BP-COX16 SYT1 SZRD1 TAF1A TAF5 TAFA2 TAGLN3
TAPBPL TARBP2 TAS2R14 TBC1D10B TBC1D14 TBCD TBL1X TBL1XR1 TBPL1 TBX2 TBX3 TCERG1 TCF12 TCF4 TCP1 TCTN3 TDP1 TDRD3 TDRD7 TDRKH TEDC1 TEFM TENM4 TENT4A TFB2M
TFDP2 TFPT TGDS THADA THAP10 THUMPD2 TIAM2 TICRR TIMM23B TIMM29 TIMM44 TIMM8B TIMMDC1 TIPARP TJP2 TLDC2 TLE2 TLE4 TLE6 TLL2 TM4SF4 TMBIM6 TMCO5A TMCO6 TMEM101
TMEM106B TMEM117 TMEM126B TMEM139 TMEM160 TMEM161A TMEM229A TMEM231 TMEM245 TMEM248 TMEM259 TMEM272 TMEM41B TMEM60 TMEM69 TMEM79 TMPO TMT1A TMTC4 TMX2 TNFAIP1 TNFRSF19 TNKS TNNT2 TNPO1
TNRC18 TNRC6A TNRC6C TNS1 TOB2 TOE1 TOGARAM1 TOM1L1 TOMM40 TOMM40L TOMM7 TOMM70 TOP3B TOR2A TP53 TPCN1 TPD52L2 TPM1 TPP1 TPRG1 TPRKB TPRN TRAF7 TRAJ3 TRAJ56
TRAJ57 TRAK2 TRAPPC1 TRAPPC3L TRIM24 TRIO TRIP10 TRMT1 TRMT2A TRMT61B TROAP TRUB2 TSC22D1 TSFM TSPAN19 TSPAN8 TSSK6 TTC12 TTC13 TTC16 TTC22 TTC23 TTC31 TTF2 TTLL1
TUBA1A TUBB2B TUBD1 TUBG1 TUBGCP6 TUFM TXNDC11 TXNDC16 TXNL4B TXNRD1 TYW2 TYW5 U2AF2 U2SURP UAP1 UBA5 UBALD1 UBE2D2 UBE2D3 UBE2S UBE2V1 UBE3B UBE3C UBP1 UBQLN4
UBR3 UBR5 UBXN7 UCHL5 UFSP2 UGGT1 UHMK1 ULBP1 ULBP3 UMAD1 UNC79 UNK UPK3BL1 UQCC6 URI1 USE1 USF1 USH2A USP22 USP3 USP30 USP40 USP5 USP54 USPL1
UTP11 UTP25 VAMP1 VARS2 VAV3 VCP VEPH1 VEZF1 VEZT VIPAS39 VKORC1 VLDLR VMA22 VPS13A VPS13C VPS29 VPS39 VPS41 VPS50 VPS51 VPS52 VRTN VWC2L VXN WASF1
WASHC3 WBP1L WDFY1 WDFY4 WDPCP WDR35 WDR46 WDR7 WDR70 WDR75 WDR91 WNK1 WRAP53 WRN WTAP WWOX WWP2 XAB2 XBP1 XPNPEP1 YARS2 YBEY YIPF2 YJU2B YLPM1
YWHAH ZBED6 ZBTB12 ZBTB20 ZBTB26 ZBTB3 ZBTB40 ZBTB45 ZBTB6 ZC3H11A ZC3H12C ZCCHC8 ZCCHC9 ZDHHC20 ZEB2 ZFAND6 ZFHX3 ZFHX4 ZFYVE26 ZIC1 ZIC4 ZIK1 ZMAT2 ZMAT4 ZMIZ1
ZMYND8 ZNF12 ZNF132 ZNF134 ZNF142 ZNF148 ZNF155 ZNF169 ZNF174 ZNF197 ZNF202 ZNF221 ZNF222 ZNF225 ZNF226 ZNF227 ZNF229 ZNF234 ZNF25 ZNF26 ZNF264 ZNF267 ZNF277 ZNF283 ZNF30
ZNF304 ZNF317 ZNF320 ZNF324B ZNF329 ZNF331 ZNF345 ZNF350 ZNF384 ZNF394 ZNF408 ZNF417 ZNF419 ZNF429 ZNF430 ZNF433 ZNF439 ZNF462 ZNF484 ZNF491 ZNF493 ZNF500 ZNF503 ZNF510 ZNF518A
ZNF529 ZNF546 ZNF548 ZNF552 ZNF555 ZNF566 ZNF572 ZNF577 ZNF580 ZNF581 ZNF582 ZNF584 ZNF585A ZNF586 ZNF587 ZNF587B ZNF599 ZNF608 ZNF609 ZNF614 ZNF627 ZNF646 ZNF654 ZNF668 ZNF680
ZNF682 ZNF687 ZNF688 ZNF689 ZNF736 ZNF74 ZNF749 ZNF770 ZNF772 ZNF773 ZNF775 ZNF776 ZNF785 ZNF789 ZNF790 ZNF793 ZNF837 ZNF92 ZNHIT1 ZNHIT3 ZRANB3 ZSCAN12 ZSCAN31 ZSCAN32 ZSCAN5A
ZSCAN9 ZSWIM3 ZSWIM4 ZYX

Transcription factor: HOXC9 (homeobox C9)
